# positive regulation of response to oxidative stress

Organism: Rattus norvegicus
Source: Gene Ontology annotations
Aspect: biological process
Evidence codes: IEA electronic annotation; ISO sequence orthology

Any process that activates or increases the frequency, rate or extent of response to oxidative stress.

Genes annotated directly (2):
- Macroh2a1 (macroH2A.1 histone): involved in, ISO
- Selenon (selenoprotein N): involved in, IEA; ISO

Further genes annotated to more specific terms (4):
Epor Fads2 Trpm2 Hdac6

Identifier: GO:1902884
Synonyms: up regulation of response to oxidative stress; up-regulation of response to oxidative stress; upregulation of response to oxidative stress
Parent terms: is a positive regulation of response to stimulus; is a regulation of response to oxidative stress
Regulates: positively regulates response to oxidative stress
Child terms with annotated genes: positive regulation of cellular response to oxidative stress (3); positive regulation of response to reactive oxygen species (1)
